IRX6 (iroquois homeobox 6)
Homo sapiens, ChEA3 tissue library, skin

Content: genes co-expressed with the factor in samples of this tissue

Co-expressed genes (300):
CRAT, ELOVL3, CHI3L1, SGK2, AWAT1, SEC14L6, MOGAT2, DGAT2L6, KRT79, FADS2, FA2H, ALOX15B, THRSP, AWAT2, DGAT2, PM20D1, CIDEA, HAO2, ACSBG1, PNPLA5, TMEM91, GAL, PNLDC1, GPT, LDHD,
PSAPL1, GPD1, CYP4F2, AGPAT3, PCP4L1, IGHEP1, FAR2, IGHE, AADACL3, ABHD5, CYP4F8, P2RY4, TF, ERV3-1, FAXDC2, FADS1, UBE2QL1, CREG1, ALDH3B2, BPY2, BPY2B, BPY2C, HSD3B1, OR7E15P, ACADM,
CERS4, ROS1, LRG1, TMEM164, SLCO4C1, PECR, OFD1P6Y, TLCD4, CYB5A, ACSL1, CST6, SOAT1, CALML3, PMVK, SLC22A31, CA6, RBMY2AP, ACAD8, PDZK1, GK5, PRXL2A, SGPP2, DNASE1L2, CYP4F22, RBMY2CP,
RBMY2DP, ZNF736P6Y, ME1, APMAP, IQCJ, MC5R, HSD11B1, ELOVL4, ADGRL3, GGT6, OR7E130P, PLIN5, TMEM254, OTUB2, ZNF725P, REEP6, SEMA3G, ACAA2, INSIG1, CLSTN3, DEGS2, ACOT1, EGR2, UGT2A2, SLC46A3,
TMT1A, DNAH17, CHI3L2, ACSL5, RP11-787D11.1, ATP6V0A4, PXMP4, ELOVL5, RBMY2BP, MOGAT1, ACKR1, RARRES1, RASAL1, OR7E136P, PTGDS, FAM166AP3, CUX2, APOC1, TGM7, DHCR24, BNIP3P39, ZBTB7C, PON3, PLA2R1, MEGF9,
C2CD2, CD36, PIK3C2G, ZNF117, KREMEN1, DUSP16, CASP1P2, F9, KIAA0513, SLC41A1, OFD1P5Y, IL20RA, RP11-255H23.2, WNK2, PLVAP, BCAT2, GPM6BP1, GPM6BP2, SPINK5, ATG9B, SLC9A2, IGKV1-8, ELOVL1, CRACR2B, IL34,
PNLIPRP3, PALMD, HLA-DQB2, ZNF736P5Y, TM7SF2, TMEM63C, HGD, ACER1, AC016694.2, HSD3BP1, TTC39B, RP11-347H15.1, CEBPA, FASN, MNMIP1, ACADVL, GPX3, ZNF726, ALDH2, UBIAD1, GRAMD4, CERS3, ACSM6, IGHV3-75, ABHD6,
TSKU, AC009947.2, AC006366.3, ZNF91, RP11-407P15.2, CD207, PLIN2, MUC15, RAPGEF5, IGKV2-4, IGKV1D-12, GRHL1, PLEKHH1, IDH2, FAM107A, BDH1, TRBV29-1, LPCAT3, ACP3, KRTAP26-1, CH17-212P11.5, BRI3BP, MFAP3L, KRTAP12-3, LCN6,
RP11-678G14.6, RORC, GGT2P, PIK3R1, GSDMA, AZGP1, KRTAP12-1, RP11-255H23.5, SPRR4, ENSA, TGM5, IGHG4, SLC11A2, KRTAP5-10, CASZ1, TRBV4-1, SLED1, ACSM3, RP11-315O8.1, TPSAB1, SRD5A1, PARM1, ANKRD22, KRTAP10-7, PLIN4,
RP11-112L18.1, PLXDC2, PKLR, TRIM60P8Y, VAV3, ACAD9, SLC25A18, CFD, KRTAP9-3, GABRA4, ATP6V1C2, LIPK, ALDH5A1, HILPDA, PLB1, IL17RC, ABC9-43961700F1.1, NEO1, APOD, ARHGAP32, FBP1, PPFIBP2, CASP14, IMPA2, TAMALIN,
CALCOCO1, KRTAP10-3, ISM1, ADTRP, KRTAP10-2, KRTAP9-9, GAS7, KRTAP5-8, PCTP, CDC42EP4, FBP2, KRTAP4-3, KIF13B, C22orf31, KRTAP10-11, IRX3, KRTAP3-1, SLC26A9, TST, KRTAP12-2, KRTAP5-1, PGRMC1, TRBV7-8, KRTAP10-1, NDRG2,
TRBV7-2, IGKV1D-43, CCDC3, RDH12, TRIM29, KRTAP9-4, RGS9BP, PDHA1, KRTAP1-1, KRTAP4-6, ALDH3A2, AC008132.14, PSORS1C2, KRTAP8-1, KRTAP4-9, MERTK, ATP6V1B1, C11orf96, CCL19, KRTAP10-10, ZNF750, KRTAP2-1, KRTAP3-2, C1orf21, SLC27A2
